Organism: Caenorhabditis elegans
Source: WormBase anatomy annotations

Genes expressed here (114):
- aak-2 (5'-AMP-activated protein kinase catalytic subunit alpha-2): WBPaper00031692
- agr-1 (Agrin): WBPaper00030960
- air-1 (Aurora kinase): WBPaper00003325
- alg-1 (Protein argonaute-1): WBPaper00034755
- ant-1.1 (ADP/ATP translocase): WBPaper00031899
- ari-1.1 (E3 ubiquitin-protein ligase ari-1.1): WBPaper00027075
- B0507.1 (EB domain-containing protein): WBPaper00033118
- baz-2 (Bromodomain adjacent to zinc finger domain protein 2): WBPaper00003499; WBPaper00003997
- blmp-1 (B lymphocyte-induced maturation protein 1 homolog): WBPaper00029055
- cacn-1 (Splicing factor Cactin): WBPaper00035978
- cam-1 (Tyrosine-protein kinase receptor cam-1): uncertain, WBPaper00003851
- cca-1 (Voltage-dependent T-type calcium channel subunit alpha): WBPaper00025210
- cdh-4 (Cadherin-4): WBPaper00006525; WBPaper00031584
- ced-10 (Ras-related protein ced-10): WBPaper00005004
- chn-1 (E3 ubiquitin-protein ligase CHIP): WBPaper00006537
- cki-1 (Cyclin-dependent kinase inhibitor 1): WBPaper00003201; WBPaper00029347
- coh-1 (Rad21/Rec8-like protein C-terminal eukaryotic domain-containing protein;Rad21_Rec8 domain-containing protein): WBPaper00004722
- crml-1 (CARMIL pleckstrin homology domain-containing protein): WBPaper00032941
- csk-1 (Serine-threonine/tyrosine-protein kinase catalytic domain-containing protein;Tyrosine-protein kinase csk-1): WBPaper00005681
- cye-1 (G1/S-specific cyclin-E): WBPaper00029347
- daf-1 (Cell surface receptor daf-1): WBPaper00004282
- daf-12 (Nuclear hormone receptor HR3;Nuclear hormone receptor family member daf-12): WBPaper00004181
- daf-15 (Raptor N-terminal CASPase-like domain-containing protein): WBPaper00024450
- daf-16 (Forkhead box protein O): uncertain, WBPaper00029055
- daf-3 (Smad protein daf-3): WBPaper00002915
- daf-5 (Ski protein homolog): WBPaper00006391
- daf-8 (Smad protein daf-8): WBPaper00035610
- dgn-1 (Dystroglycan 1): WBPaper00027321
- din-1 (Daf-12-interacting protein 1): WBPaper00024451
- dre-1 (F-box domain-containing protein;F-box protein dre-1): WBPaper00029151
- dsh-2 (DiSHevelled related): WBPaper00025200
- ect-2 (Protein ECT2): WBPaper00026774; WBPaper00034665
- egl-36 (Potassium voltage-gated channel protein egl-36): WBPaper00002849; WBPaper00002851
- egrh-1 (Early growth response factor homolog 1): WBPaper00037082
- elt-3 (Transcription factor elt-3): WBPaper00029055
- ergi-2 (Endoplasmic reticulum-Golgi intermediate compartment protein 2): WBPaper00027104
- evl-20 (ADP-ribosylation factor-like protein 2): WBPaper00005256
- exc-9 (Cysteine-rich protein 1): WBPaper00031650
- F08D12.7 (T20D4.11-like domain-containing protein): WBPaper00027104
- F08G12.1 (Rab-like protein 6): WBPaper00030839
- fax-1 (Nuclear hormone receptor family member fax-1): WBPaper00003941; WBPaper00026828
- fli-1 (Protein flightless-1 homolog): WBPaper00030927
- gem-1 (MFS domain-containing protein): WBPaper00032439
- gly-18 (GLYcosylation related): WBPaper00005030
- gpa-15 (Guanine nucleotide-binding protein alpha-15 subunit): WBPaper00003465
- him-4 (EGF-like domain-containing protein;Ig-like domain-containing protein): WBPaper00004627
- hlh-12 (Helix-loop-helix protein hlh-12): WBPaper00030804
- hlh-2 (Helix-loop-helix protein hlh-2): WBPaper00002826; WBPaper00024330; WBPaper00033102
- hst-2 (Heparan sulfate 2-O-sulfotransferase hst-2): WBPaper00024916
- inx-19 (Innexin-19): WBPaper00034741
- K10C3.4 (Transmembrane protein 98): WBPaper00032230
- kcc-1 (K+/Cl-Cotransporter;Solute carrier family 12 member 6): WBPaper00035082
- kcc-2 (K+/Cl-Cotransporter): WBPaper00035082
- lag-2 (Protein lag-2): WBPaper00002046; WBPaper00002299; WBPaper00005116; 1 more
- let-60 (Ras protein let-60): WBPaper00003049
- lin-13 (Zinc finger protein lin-13): WBPaper00004202
- lin-25 (Protein lin-25): WBPaper00003330
- lrk-1 (Leucine-rich repeat serine/threonine-protein kinase 1): WBPaper00032949
- lsm-6 (U6 snRNA-associated Sm-like protein LSm6): WBPaper00006281
- madf-11 (MADF domain-containing protein): WBPaper00006194
- mboa-7 (Membrane-bound acylglycerophosphatidylinositol O-acyltransferase mboa-7): WBPaper00031342
- mett-10 (U6 small nuclear RNA (adenine-(43)-N(6))-methyltransferase): WBPaper00034719
- mig-2 (Ras-related C3 botulinum toxin substrate 1;Signal recognition particle protein): WBPaper00002878
- mig-22 (Chondroitin sulfate synthase mig-22): WBPaper00024879; WBPaper00028501
- mig-5 (Segment polarity protein dishevelled homolog mig-5): WBPaper00028396
- mig-6 (Papilin): WBPaper00006525; WBPaper00028783; WBPaper00033006
- mir-241 (ncRNA): WBPaper00026781
- mtm-1 (Phosphatidylinositol-3,5-bisphosphate 3-phosphatase mtm-1): WBPaper00035284
- nab-1 (Neurabin-1): WBPaper00026667; WBPaper00028874
- nid-1 (Nidogen): WBPaper00003979; WBPaper00004414
- ost-1 (Kazal-like domain-containing protein;SPARC): WBPaper00006525; WBPaper00005281
- otub-1 (Ubiquitin thioesterase otubain-like): WBPaper00030839
- pak-1 (Serine/threonine-protein kinase pak-1): WBPaper00003060
- pat-2 (Integrin alpha pat-2): WBPaper00030828
- pat-4 (Integrin-linked protein kinase homolog pat-4): WBPaper00005261
- pcm-1 (Protein-L-isoaspartate O-methyltransferase): WBPaper00032321
- pha-4 (Defective pharyngeal development protein 4): WBPaper00041419; WBPaper00003068
- pink-1 (Serine/threonine-protein kinase pink-1, mitochondrial): WBPaper00032949
- ppk-1 (PIPK domain-containing protein): WBPaper00029345; WBPaper00031242
- pxf-1 (Rap guanine nucleotide exchange factor;Rap guanine nucleotide exchange factor 2): WBPaper00024891
- R02E4.1 (uncharacterized protein): WBPaper00027104
- rack-1 (Small ribosomal subunit protein RACK1): WBPaper00037834
- rnf-121 (E3 ubiquitin ligase rnf-121): WBPaper00036076
- rpm-1 (E3 ubiquitin-protein ligase rpm-1): WBPaper00004147
- sel-10 (F-box/WD repeat-containing protein sel-10): WBPaper00030844
- set-2 (Histone-lysine N-methyltransferase set-2): WBPaper00032309
- seu-1 (Protein seu-1): WBPaper00030970
- sex-1 (Steroid hormone receptor family member cnr14): WBPaper00029055
- smo-1 (Small ubiquitin-related modifier): WBPaper00024467
- smp-1 (Sema domain-containing protein;Semaphorin-1A): WBPaper00005258
- sqv-7 (UDP-sugar transporter sqv-7): WBPaper00005540
- src-1 (Tyrosine protein-kinase src-1): WBPaper00005681; WBPaper00026923
- sys-1 (Beta-catenin homolog sys-1): WBPaper00029120
- tat-3 (Phospholipid-transporting ATPase): WBPaper00031317
- tbc-3 (Rab-GAP TBC domain-containing protein): WBPaper00031898
- ten-1 (EGF-like domain-containing protein;Teneurin-1;Tox-GHH domain-containing protein): WBPaper00025239; WBPaper00036313
- trak-1 (HAP1 N-terminal domain-containing protein): WBPaper00031987
- ubq-2 (Ubiquitin): WBPaper00002284
- unc-40 (Netrin receptor unc-40): WBPaper00002571
- unc-5 (Netrin receptor unc-5): WBPaper00003924; WBPaper00005582
- unc-50 (Protein unc-50): WBPaper00031010
- unc-53 (Adapter protein unc-53;Calponin-homology (CH) domain-containing protein): WBPaper00005353
- unc-59 (Septin): WBPaper00006087
- unc-61 (Septin;Septin-type G domain-containing protein): WBPaper00006087
- unc-64 (Syntaxin-1A homolog): WBPaper00003101
- unc-73 (CRAL-TRIO domain-containing protein;DH domain-containing protein;Rho guanine nucleotide exchange factor 26;Triple functional domain protein): WBPaper00003027; WBPaper00026785; WBPaper00034665
- unc-80 (Protein unc-80): WBPaper00031000
- vab-3 (Paired box protein 6 homolog): WBPaper00029055; WBPaper00031561
- wdr-5.1 (WD repeat-containing protein wdr-5.1): WBPaper00032309
- wrk-1 (Ig-like domain-containing protein): WBPaper00028566; WBPaper00033047
- wrt-3 (Warthog protein 3): WBPaper00003717
- xnp-1 (Transcriptional regulator ATRX homolog): WBPaper00024322
- zfp-2 (Zinc finger protein zfp-2): WBPaper00029055; WBPaper00029258
- ztf-16 (Zinc finger protein ztf-16): WBPaper00035549

Genes expressed here: WBPaper00006525 (67):
ampd-1, arf-1, C23H4.6, cfim-2, D2045.9, ddx-17, enol-1, erd-2.1, exc-6, F33H2.3, F53E4.1, frm-4, gid-1, hsp-4, ife-4, imph-1, isp-1, klp-20, lat-1, let-2, let-418, lnkn-1, mai-2, mct-6, moc-1,
nduf-9, nhr-112, nhr-20, nmy-2, nonu-1, ntfc-1, ntl-2.1, pars-2, pde-2, pdhb-1, ppk-2, pptr-1, pqbp-1.1, R07E5.7, R12E2.13, rab-1, rer-1, rpl-24, rpl-32, rpl-34, rsp-8, sel-9, sftb-2, siah-1, snb-1,
snr-5, stn-1, T10B11.6, T24H10.1, tbc-11, tmed-10, tre-2, ttc-7, uaf-2, vig-1, vps-37, vps-52, W01A11.1, W08F4.3, wdr-23, Y41D4A.4, Y54F10AL.1

Genes expressed here: WBPaper00032329 (10):
- let-7 (ncRNA)
- lin-4 (ncRNA)
- mir-237 (ncRNA)
- mir-247 (ncRNA)
- mir-359 (ncRNA)
- mir-53 (ncRNA)
- mir-71 (ncRNA)
- mir-785 (ncRNA)
- mir-797 (ncRNA)
- mir-80 (ncRNA)

Genes expressed here: WBPaper00034665 (5):
- ced-5 (Dedicator of cytokinesis protein 1)
- cgef-1 (DH domain-containing protein)
- pix-1 (SH3 domain-containing protein)
- tag-77 (FYVE, RhoGEF and PH domain-containing protein tag-77)
- ephx-1 (SH2 domain-containing protein)

Structure: gon_herm_dtc_P
Posterior distal tip cell, inhibit meiosis in neighbouring germ cells, lead gonad during morphogenesis, herm gonad
Identifier: WBbt:0004506
Parent terms: is a hermaphrodite distal tip cell; part of posterior gonad arm
